Organism: Homo sapiens
Source: Harmonizome dataset DisGeNET Gene-Disease Associations
Set type: disease
Association: gene-disease associations curated from genetic association studies
Measurement: genetic association by data aggregation from genome-wide association and other genetic association studies

Genes (580):
A2M, ABCB1, ABCC1, ABCC3, ACKR3, ACTB, ACTN1, ACTN4, ACVR1, ADARB1, ADARB2, ADCY1, ADGRG1, ADH1A, ADH1B, ADH1C, ADH4, ADH6, ADK, ADRB2, AGT, AHSA1, AIM2, AIMP2, AKAP12,
AKR1A1, AKR1B1, AKR1C3, AKR7A2, AKT1, AKT3, ALK, ALOX5, AMPD1, ANG, ANGPT1, ANGPT2, ANXA1, APOE, APP, APRT, AQP1, AQP4, AQP8, AQP9, AREG, ARHGAP24, ARHGEF28, ARHGEF7, ASCC1,
ASCL1, ASPM, ATF5, ATG5, ATM, ATN1, ATP2A2, ATRX, AURKA, AURKB, AXL, AZIN2, B3GAT1, BAX, BDNF, BECN1, BRAF, BRD2, BRINP1, BSG, BST2, BTRC, CACNA1F, CASP9, CASR,
CAT, CAV1, CCDC88A, CCL14, CCL2, CCL5, CCND1, CCND2, CCNG2, CCNT1, CCR3, CCR5, CD160, CD200, CD28, CD34, CD40, CD44, CD46, CD47, CD55, CD59, CD63, CD99, CDC20,
CDC42, CDCA5, CDH11, CDK2, CDK4, CDK5, CDK5R1, CDK9, CDKN1A, CDKN1B, CDKN2A, CDKN2B, CHI3L1, CHPT1, CIB1, CIC, CNR1, CNR2, CPEB1, CREB1, CRK, CS, CSF2, CSF3, CSF3R,
CST3, CTH, CTNNB1, CTSD, CUL3, CXCL1, CXCL10, CXCL12, CXCL8, CXCR2, CXCR4, CYP1B1, CYP2D6, CYP4F3, CYSLTR1, DCX, DHDDS, DIAPH2, DMBT1, DNASE1, DOK2, DRD1, DRD2, DSTN, DVL3,
E2F4, ECT2, EDN1, EDNRA, EGF, EGFR, EGLN3, EGR1, ELFN2, ELK1, EPHB2, ESR1, ETS1, EXT1, EYA2, EZH1, EZH2, EZR, F2RL2, F3, FABP5, FABP7, FAS, FASLG, FASTK,
FCN2, FGF2, FGFR1, FGFR4, FKTN, FLI1, FLII, FMR1, FN1, FOS, FOSB, FOXP3, FPR2, FTH1, G3BP1, GADL1, GAP43, GAST, GATA4, GATA6, GCHFR, GDNF, GEM, GFAP, GJA1,
GLI2, GLIPR1, GLS2, GNL3, GOLPH3, GRAP2, GRIA2, GRM2, GSK3B, GSN, GSTK1, GSTM1, GSTM3, GSTP1, GSTT1, H2AX, H3-3A, H3-3B, HAMP, HES1, HFE, HGF, HIF1A, HJV, HLA-G,
HMMR, HMOX1, HNF1A, HOXA9, HOXB13, HPGDS, HPSE, HRAS, HRH1, HSPA5, HSPE1, HTR1B, ICAM1, ID4, IDH1, IDH2, IFI35, IFIT1, IFIT2, IFNB1, IFNG, IGF1, IGFBP2, IGFBP3, IGFBP4,
IL12A, IL13, IL13RA2, IL17A, IL1A, IL1B, IL4, IL4R, IL6, ILK, ING1, ING4, IQGAP1, IRF7, ITIH4, IVNS1ABP, JAK2, JUN, JUNB, JUND, KAZALD1, KIF14, KLK6, LAMP1, LATS1,
LATS2, LEF1, LEP, LGALS3, LGALS4, LIF, LMLN, LOC105375355, LPA, LPP, LSM4, LSP1, LZTR1, MACC1, MAP1LC3B, MAP2K1, MAP2K7, MAPK1, MAPK14, MAPK3, MAPK8, MARCKSL1, MATK, MBP, MCL1,
MCPH1, MDM2, MDM4, MELK, MET, MFAP1, MGMT, MIB1, MIP, MKI67, MLC1, MMP1, MMP2, MMP3, MMP7, MMP9, MMRN1, MNAT1, MPST, MRC1, MRPL28, MSH3, MSH6, MSMB, MST1,
MT-CO2, MT1A, MTOR, MUC1, MXD1, MXD4, MYC, MYCN, NANOS3, NAP1L1, NAT2, NBN, NCK1, NCOA1, NCOA3, NCOA6, NCR1, NDRG2, NEFL, NES, NF1, NF2, NFATC3, NFE2L2, NFIA,
NFIB, NFKB1, NGF, NLRP1, NOS1, NOS2, NOS3, NOVA1, NPAS3, NPM1, NPPB, NR1I3, NR2F2, NRP1, NT5C2, NTRK2, NUCLEOLIN, NUFIP2, NUP98, NUSAP1, NXT1, OLIG2, OPN1SW, OPTN, P2RX3,
P2RX4, P2RX7, P2RY1, P2RY11, P2RY12, P2RY2, P2RY6, PAX3, PDCD5, PDGFRB, PDIK1L, PEA15, PFKFB3, PFKFB4, PGAM1, PGR, PHGDH, PHLPP1, PIK3CA, PIK3CB, PIK3CD, PIK3CG, PIK3R1, PIM1, PITX1,
PLA2G10, PLA2G1B, PLA2G2A, PLA2G4A, PLAAT4, PLAU, PLB1, PLEC, PLG, PLK5, PLP1, PODXL, POLDIP2, PON1, PPAN, PPAN-P2RY11, PPP1R13L, PPP1R1A, PPP1R2C, PRDM16, PRKCA, PRND, PRNP, PROM1, PRPS1,
PSEN1, PTEN, PTGER3, PTGS2, PTK2, PTPN11, PTPN13, PTPN6, PTPRU, PTTG1, PXN, PYCARD, QKI, RAB23, RAB27B, RAC1, RAC3, RAD51, RAPGEF4, RARB, RASD1, RASGRF1, RASL10A, RASSF1, RB1CC1,
RBM3, REG1A, RGS2, RGS3, RGS4, RIPK2, RNF19A, RO60, ROS1, RTEL1, RTN4R, RYR2, S100A4, S100B, SATB1, SCARB2, SDC4, SEMA6A, SENP1, SEPTIN2, SEPTIN4, SERPINA6, SERPINE1, SERPINE2, SESN2,
SETD2, SFRP1, SIRPA, SIRT1, SIX1, SIX3, SLC12A9, SLC1A2, SLC25A3, SLC2A1, SLC5A2, SLC6A12, SLCO6A1, SMARCA1, SMARCA2, SMARCA4, SNCA, SOHLH1, SOS1, SOX2, SOX4, SP1, SPAG9, SPARC, SPHK1,
SPHK2, SPP1, SRC, STARD13, STAT3, STAT5A, STAT5B, SUB1, SULT2A1, TAC1, TAC4, TACR1, TARBP2, TAT, TBC1D9, TBX2, TBXA2R, TCF4, TCF7, TCF7L2, TEK, TERT, TFAP2A, TFR2, TFRC,
TGFA, TGFB1, TGFBI, TIMP1, TIMP2, TLR1, TLR2, TLR3, TLR9, TM7SF2, TMPRSS13, TNC, TNF, TNFRSF1A, TNFSF10, TNKS, TOP2A, TOP2B, TOP3A, TP53, TP73, TPX2, TRAF3, TRH, TRPV4,
TSC1, TSC2, TSPO, TWIST1, TXN, TYK2, UBE2N, UBQLN1, UHRF1, USP9X, VAV2, VCAM1, VCAN, VEGFA, VEGFB, VHL, VIM, VTN, WIF1, WLS, XK, XRCC3, XRCC4, XRCC5, XYLT1,
YAP1, YEATS4, YWHAZ, ZAP70, ZMYND10

Gene set: Childhood Astrocytoma
Link: https://www.disgenet.org/browser/0/1/0/C4086152
